Organism: Caenorhabditis elegans
Source: Gene Ontology annotations
Aspect: biological process
Evidence codes: IMP mutant phenotype

Genes annotated directly (1):
- cdc-25.2 (M-phase inducer phosphatase;M-phase inducer phosphatase cdc-25.2): involved in, IMP PMID:27923661

GO term: epidermal cell division
Any process resulting in the physical partitioning and separation of an epidermal cell, any of the cells making up the epidermis, into daughter cells.
Identifier: GO:0010481
Parent terms: is a cell division
